# axon development

Organism: Danio rerio
Source: Gene Ontology annotations
Aspect: biological process
Evidence codes: IBA biological aspect of ancestor; IEA electronic annotation; IGI genetic interaction; IMP mutant phenotype; ISS sequence or structural similarity

The progression of an axon over time. Covers axonogenesis (de novo generation of an axon) and axon regeneration (regrowth), as well as processes pertaining to the progression of the axon over time (fasciculation and defasciculation).

Genes annotated directly (7):
- myo9ab (myosin IXAb): acts upstream of or within, IGI with ZFIN:ZDB-MRPHLNO-161010-1, ZFIN:ZDB-MRPHLNO-161010-2 PMID:27259756
- nfasca (neurofascin homolog (chicken) a): involved in, IEA
- nrcama (neuronal cell adhesion molecule a): involved in, IEA
- nrcamb (neuronal cell adhesion molecule b): involved in, IEA
- slc25a46 (solute carrier family 25 member 46): acts upstream of or within, IMP PMID:26168012 | involved in, IBA
- smn1 (survival of motor neuron 1, telomeric): acts upstream of or within, IMP PMID:23459934; IMP PMID:25180019; IMP PMID:25878277; IMP PMID:26464491
- svbp (small vasohibin binding protein): involved in, ISS

Genes annotated directly: involved in, IBA (12):
neurod6b, neurog1, plp1b, neurod2, neurod4, neurod6a, olig1, atoh1a, bhlhe22, atoh1c, neurod1, atoh7

Further genes annotated to more specific terms (272):
adcy1b, ahi1, alcama, alcamb, als2a, anos1a, apc, aplp1, aplp2, arhgef25a, arhgef25b, arnt2, ascl1a, atl1, b3gat1a, bicd1a, brsk2b, bsg, capn1a, ccdc80l1, ccl33.3, ccl39.2, cdh11, cdh2, cdk5r1b,
celsr1a, celsr1b, celsr3, chodl, chrna1, chst11, clstn1, cnp, cntn1a, cntn3a.1, cntn3a.2, cntn3b, col15a1b, col19a1, col4a5, col4a6, col6a2, col6a3, col6a4a, coro1a, cpsf1, crtac1a, crtac1b, cspg5a, ctnna2,
cyfip1, dagla, dcc, dchs1a, disp1, dpysl2b, dpysl3, draxina, draxinb, dscamb, dscaml1, dusp26, dzip1, e2f7, e2f8, efna2a, efna3a, efna4, efna5a, efna5b, efnb2a, efnb3a, ek1, elavl4, elp3,
emilin1a, en1a, en2a, enah, epha4l, ephb1, ephb2b, ephb3a, erbb3b, etv5b, evla, ext2, extl3, fam53b, fezf2, fgf19, foxc1a, fus, fzd3a, gap43, gba2, gdf6a, gemin2, gli1, grnb,
hdc, her4.2, her4.3, her4.4, her4.5, hmgn1b, htr2ab, isl1a, isl2a, isl2b, kalrna, kalrnb, katna1, kctd13, kif22, kif5c, kifbp, klc1a, l1camb, lama3, lamb1b, lamb2, lamb2l, lamb4, lamc1,
lamc2, lamc3, lhx1a, lhx2b, lhx9, lrp4, map1aa, map1sb, mapk3, mcamb, mfn2, mmp25b, mst1ra, mst1rb, mycbp2, myo10l1, myo10l3, neo1a, neo1b, nexmifa, ngly1, nkx2.2a, nos1, notch1a, notch1b,
notum2, npr1a, npr1b, nrp1a, nsfa, ntn5, ntng1a, ntng2a, olfm1a, optn, plppr4a, plppr4b, pls3, plxna1a, plxna2, plxna3, plxna4, plxnb1a, plxnb1b, plxnb2a.3, plxnb2b, plxnb3, plxnc1, pnpla6, ppp1r8a,
ppp4ca, prdm14, ptch2, ptena, ptprfa, ptprfb, rapgef1a, rbm7, rbpms2a, rest, rgs4, robo1, robo3, robo4, ryk, scn8aa, scn8ab, scrib, sdk1b, sema3aa, sema3ab, sema3b, sema3c, sema3d, sema3e,
sema3fb, sema4aa, sema4ab, sema4bb, sema4d, sema4e, sema4f, sema4ga, sema4gb, sema5a, sema5ba, sema5bb, sema6ca, sema6d, sema7a, sfpq, shha, shtn1, si:ch211-113g11.6, si:ch211-129c21.1, si:ch211-158d24.2, si:ch211-241e1.3, si:dkey-22o22.2, si:dkey-49n23.1, si:dkeyp-92c9.2,
sim1a, slbp, slit3, slitrk1, slitrk2, slitrk3b, slitrk4, slitrk5b, slitrk6, smo, snx27a, spast, srrm4, ssbp3a, ssna1, stat3, tardbpa, tenm1, tenm3, tenm4, thsd7aa, tlcd3ba, tmem184ba, tmem41b, tncb,
top2b, tppp2, trarg1a, trim46a, trim46b, trioa, trip4, uba1, ubap1, unc5a, unc5da, usp33, vangl2, vasna, vaspb, vegfaa, vwa1, washc5, wfs1b, zdhhc17, zfyve26, zfyve27

Identifier: GO:0061564
Parent terms: is a neuron projection development
Child terms with annotated genes: axonogenesis (261); axonal fasciculation (11); axonal defasciculation (1); axon regeneration (16); afferent axon development in lateral line nerve (1)
